# Brushfield Spots

Organism: Homo sapiens
Source: Harmonizome dataset DisGeNET Gene-Phenotype Associations
Set type: phenotype
Association: gene-phenotype associations curated from genetic association studies
Measurement: genetic association by data aggregation from genome-wide association and other genetic association studies

The presence of whitish spots in a ring-like arrangement at the periphery of the iris. (Human Phenotype Ontology, HP_0001088)

Genes (14):
- GATA1 (GATA binding protein 1)
- PEX1 (peroxisomal biogenesis factor 1)
- PEX10 (peroxisomal biogenesis factor 10)
- PEX11B (peroxisomal biogenesis factor 11 beta)
- PEX12 (peroxisomal biogenesis factor 12)
- PEX13 (peroxisomal biogenesis factor 13)
- PEX14 (peroxisomal biogenesis factor 14)
- PEX16 (peroxisomal biogenesis factor 16)
- PEX19 (peroxisomal biogenesis factor 19)
- PEX2 (peroxisomal biogenesis factor 2)
- PEX26 (peroxisomal biogenesis factor 26)
- PEX3 (peroxisomal biogenesis factor 3)
- PEX5 (peroxisomal biogenesis factor 5)
- PEX6 (peroxisomal biogenesis factor 6)

Link: https://www.disgenet.org/browser/0/1/0/C1303007
